Transcription factor: FOXA2 (forkhead box A2) (part 1 of 5)
Species: Homo sapiens
Database: TFLink, small- and large-scale evidence

Targets (17710):
A1BG, A1CF, A2M, A2ML1, A3GALT2, A4GALT, AAAS, AACS, AADAC, AADACL2, AADACL3, AADACL4, AADAT, AAGAB, AAK1, AAMDC, AAMP, AANAT, AAR2, AARD, AARS1, AARS2, AARSD1, AASDH, AASDHPPT,
AASS, AATF, ABAT, ABCA1, ABCA10, ABCA12, ABCA13, ABCA2, ABCA3, ABCA4, ABCA5, ABCA6, ABCA7, ABCA8, ABCA9, ABCB1, ABCB10, ABCB11, ABCB4, ABCB5, ABCB6, ABCB7, ABCB8, ABCB9, ABCC1,
ABCC10, ABCC11, ABCC12, ABCC2, ABCC3, ABCC4, ABCC5, ABCC6, ABCC8, ABCC9, ABCD1, ABCD2, ABCD3, ABCD4, ABCE1, ABCF1, ABCF2, ABCF3, ABCG1, ABCG2, ABCG4, ABCG5, ABCG8, ABHD1, ABHD10,
ABHD11, ABHD12, ABHD12B, ABHD13, ABHD14A, ABHD14A-ACY1, ABHD14B, ABHD15, ABHD16A, ABHD16B, ABHD17A, ABHD17B, ABHD17C, ABHD18, ABHD2, ABHD3, ABHD4, ABHD5, ABHD6, ABHD8, ABI1, ABI2, ABI3, ABI3BP, ABITRAM,
ABL1, ABL2, ABLIM1, ABLIM2, ABLIM3, ABR, ABRACL, ABRAXAS1, ABRAXAS2, ABT1, ABTB1, ABTB2, ABTB3, ACAA1, ACAA2, ACACA, ACACB, ACAD10, ACAD11, ACAD8, ACAD9, ACADL, ACADM, ACADS, ACADSB,
ACADVL, ACAN, ACAP1, ACAP2, ACAP3, ACAT1, ACAT2, ACBD3, ACBD4, ACBD5, ACBD6, ACBD7, ACCS, ACD, ACE, ACE2, ACER1, ACER2, ACER3, ACHE, ACIN1, ACKR2, ACKR3, ACKR5, ACLY,
ACMSD, ACO1, ACO2, ACOD1, ACOT1, ACOT11, ACOT12, ACOT13, ACOT2, ACOT4, ACOT6, ACOT7, ACOT8, ACOT9, ACOX1, ACOX2, ACOX3, ACOXL, ACP1, ACP2, ACP3, ACP5, ACP6, ACP7, ACR,
ACRBP, ACRV1, ACSBG1, ACSBG2, ACSF2, ACSF3, ACSL1, ACSL3, ACSL4, ACSL5, ACSL6, ACSM1, ACSM2A, ACSM3, ACSM4, ACSM5, ACSM6, ACSS1, ACSS2, ACSS3, ACTA1, ACTA2, ACTB, ACTBL2, ACTG1,
ACTG2, ACTL6A, ACTL6B, ACTL7A, ACTL8, ACTMAP, ACTN1, ACTN2, ACTN3, ACTN4, ACTR10, ACTR1A, ACTR1B, ACTR2, ACTR3, ACTR3B, ACTR3C, ACTR5, ACTR6, ACTR8, ACTRT2, ACTRT3, ACVR1, ACVR1B, ACVR1C,
ACVR2A, ACVR2B, ACVRL1, ACY1, ACY3, ACYP1, ACYP2, ADA, ADA2, ADAD1, ADAD2, ADAM10, ADAM11, ADAM12, ADAM15, ADAM17, ADAM18, ADAM19, ADAM2, ADAM20, ADAM22, ADAM23, ADAM28, ADAM29, ADAM30,
ADAM32, ADAM33, ADAM8, ADAM9, ADAMDEC1, ADAMTS1, ADAMTS10, ADAMTS12, ADAMTS13, ADAMTS14, ADAMTS15, ADAMTS16, ADAMTS17, ADAMTS18, ADAMTS19, ADAMTS2, ADAMTS20, ADAMTS3, ADAMTS4, ADAMTS5, ADAMTS6, ADAMTS7, ADAMTS8, ADAMTS9, ADAMTSL1,
ADAMTSL2, ADAMTSL3, ADAMTSL4, ADAMTSL5, ADAP1, ADAP2, ADAR, ADARB1, ADARB2, ADAT1, ADAT2, ADAT3, ADCK1, ADCK2, ADCK5, ADCY1, ADCY10, ADCY2, ADCY3, ADCY4, ADCY5, ADCY6, ADCY7, ADCY8, ADCY9,
ADCYAP1, ADCYAP1R1, ADD1, ADD2, ADD3, ADGB, ADGRA1, ADGRA2, ADGRA3, ADGRB1, ADGRB2, ADGRB3, ADGRD1, ADGRD2, ADGRE2, ADGRE3, ADGRE5, ADGRF1, ADGRF2P, ADGRF3, ADGRF4, ADGRF5, ADGRG1, ADGRG2, ADGRG3,
ADGRG5, ADGRG6, ADGRG7, ADGRL1, ADGRL2, ADGRL3, ADGRL4, ADGRV1, ADH1A, ADH1B, ADH1C, ADH4, ADH5, ADH6, ADH7, ADHFE1, ADI1, ADIG, ADIPOQ, ADIPOR1, ADIPOR2, ADIRF, ADISSP, ADK, ADM,
ADM2, ADNP, ADNP2, ADO, ADORA1, ADORA2A, ADORA2B, ADPGK, ADPRH, ADPRHL1, ADPRM, ADPRS, ADRA1A, ADRA1B, ADRA1D, ADRA2A, ADRA2B, ADRA2C, ADRB1, ADRB3, ADRM1, ADSL, ADSS1, ADSS2, ADTRP,
AEBP1, AEBP2, AEN, AFAP1, AFAP1L1, AFAP1L2, AFDN, AFF1, AFF2, AFF3, AFF4, AFG1L, AFG2A, AFG2B, AFG3L2, AFM, AFMID, AFP, AFTPH, AGA, AGAP1, AGAP2, AGAP3, AGBL1, AGBL2,
AGBL3, AGBL4, AGBL5, AGER, AGFG1, AGFG2, AGGF1, AGK, AGL, AGMAT, AGMO, AGO1, AGO2, AGO3, AGO4, AGPAT1, AGPAT2, AGPAT3, AGPAT4, AGPAT5, AGPS, AGR2, AGR3, AGRN, AGRP,
AGT, AGTPBP1, AGTR1, AGTRAP, AGXT, AGXT2, AHCTF1, AHCY, AHCYL1, AHCYL2, AHDC1, AHI1, AHNAK, AHNAK2, AHR, AHRR, AHSA1, AHSA2P, AHSG, AHSP, AIDA, AIF1, AIF1L, AIFM1, AIFM2,
AIFM3, AIG1, AIM2, AIMP1, AIMP2, AIP, AIPL1, AIRE, AIRIM, AJAP1, AJM1, AJUBA, AK1, AK2, AK3, AK4, AK5, AK6, AK7, AK8, AK9, AKAIN1, AKAP1, AKAP10, AKAP11,
AKAP12, AKAP13, AKAP14, AKAP17A, AKAP19, AKAP3, AKAP4, AKAP5, AKAP6, AKAP7, AKAP8, AKAP8L, AKAP9, AKIP1, AKIRIN1, AKIRIN2, AKNA, AKNAD1, AKR1A1, AKR1B1, AKR1B10, AKR1B15, AKR1C1, AKR1C2, AKR1C3,
AKR1C4, AKR1D1, AKR1E2, AKR7A2, AKR7A3, AKR7L, AKT1, AKT1S1, AKT2, AKT3, AKTIP, ALAD, ALAS1, ALB, ALCAM, ALDH16A1, ALDH18A1, ALDH1A1, ALDH1A2, ALDH1A3, ALDH1B1, ALDH1L1, ALDH1L2, ALDH2, ALDH3A1,
ALDH3A2, ALDH3B1, ALDH3B2, ALDH4A1, ALDH5A1, ALDH6A1, ALDH7A1, ALDH8A1, ALDH9A1, ALDOA, ALDOB, ALDOC, ALG1, ALG10, ALG10B, ALG11, ALG12, ALG13, ALG14, ALG1L1P, ALG1L2, ALG2, ALG3, ALG5, ALG6,
ALG8, ALG9, ALK, ALKAL1, ALKAL2, ALKBH1, ALKBH2, ALKBH3, ALKBH4, ALKBH5, ALKBH6, ALKBH7, ALKBH8, ALLC, ALMS1, ALOX12, ALOX12B, ALOX15, ALOX5, ALOX5AP, ALOXE3, ALPG, ALPK1, ALPK2, ALPL,
ALPP, ALS2, ALS2CL, ALX1, ALX3, ALX4, ALYREF, AMACR, AMBN, AMBP, AMBRA1, AMD1, AMDHD1, AMDHD2, AMER1, AMER3, AMFR, AMH, AMHR2, AMIGO1, AMIGO2, AMIGO3, AMMECR1, AMMECR1L, AMN,
AMN1, AMOT, AMOTL1, AMOTL2, AMPD1, AMPD2, AMPD3, AMPH, AMT, AMTN, AMY2B, AMZ1, AMZ2, ANAPC1, ANAPC10, ANAPC11, ANAPC13, ANAPC15, ANAPC16, ANAPC2, ANAPC4, ANAPC5, ANAPC7, ANG, ANGEL1,
ANGEL2, ANGPT1, ANGPT2, ANGPT4, ANGPTL1, ANGPTL2, ANGPTL3, ANGPTL4, ANGPTL5, ANGPTL6, ANGPTL7, ANGPTL8, ANHX, ANK1, ANK2, ANK3, ANKAR, ANKDD1A, ANKDD1B, ANKEF1, ANKFN1, ANKFY1, ANKH, ANKHD1, ANKHD1-EIF4EBP3,
ANKIB1, ANKK1, ANKLE1, ANKLE2, ANKMY1, ANKMY2, ANKRA2, ANKRD1, ANKRD10, ANKRD11, ANKRD12, ANKRD13A, ANKRD13B, ANKRD13C, ANKRD13C-DT, ANKRD13D, ANKRD16, ANKRD17, ANKRD18A, ANKRD18B, ANKRD2, ANKRD20A3P, ANKRD20A4P, ANKRD20A8P, ANKRD22,
ANKRD23, ANKRD24, ANKRD26, ANKRD27, ANKRD28, ANKRD29, ANKRD30A, ANKRD30B, ANKRD30BL, ANKRD31, ANKRD33, ANKRD33B, ANKRD34A, ANKRD34C, ANKRD35, ANKRD36, ANKRD36B, ANKRD36C, ANKRD37, ANKRD39, ANKRD40, ANKRD40CL, ANKRD42, ANKRD44, ANKRD45,
ANKRD46, ANKRD49, ANKRD50, ANKRD52, ANKRD53, ANKRD54, ANKRD55, ANKRD6, ANKRD60, ANKRD62, ANKRD63, ANKRD65, ANKRD66, ANKRD7, ANKRD9, ANKS1A, ANKS1B, ANKS3, ANKS4B, ANKS6, ANKUB1, ANKZF1, ANLN, ANO1, ANO10,
ANO2, ANO3, ANO4, ANO5, ANO6, ANO7, ANO8, ANO9, ANP32A, ANP32B, ANP32E, ANPEP, ANTKMT, ANTXR1, ANTXR2, ANTXRL, ANXA1, ANXA10, ANXA11, ANXA13, ANXA2, ANXA2R, ANXA3, ANXA4, ANXA5,
ANXA6, ANXA7, ANXA8, ANXA8L1, ANXA9, AOAH, AOC1, AOC3, AOPEP, AOX1, AP1AR, AP1B1, AP1G1, AP1G2, AP1M1, AP1M2, AP1S1, AP1S2, AP1S3, AP2A1, AP2A2, AP2B1, AP2M1, AP2S1, AP3B1,
AP3B2, AP3D1, AP3M1, AP3M2, AP3S1, AP3S2, AP4B1, AP4E1, AP4M1, AP4S1, AP5B1, AP5M1, AP5S1, AP5Z1, APAF1, APBA1, APBA2, APBA3, APBB1, APBB1IP, APBB2, APBB3, APC, APC2, APCDD1,
APCDD1L, APCS, APEH, APELA, APEX1, APEX2, APH1A, APH1B, API5, APIP, APLF, APLN, APLP1, APLP2, APMAP, APOA1, APOA2, APOA4, APOA5, APOB, APOBEC1, APOBEC2, APOBEC3A, APOBEC3B, APOBEC3C,
APOBEC3D, APOBEC3F, APOBEC3G, APOBEC3H, APOBEC4, APOC1, APOC2, APOC3, APOC4, APOD, APOE, APOF, APOH, APOL1, APOL2, APOL3, APOL4, APOL5, APOL6, APOLD1, APOM, APOO, APOOL, APP, APPBP2,
APPL1, APPL2, APRT, APTX, AQP10, AQP11, AQP3, AQP4, AQP5, AQP6, AQP7, AQP8, AQR, AR, ARAF, ARAP1, ARAP2, ARAP3, ARB2A, ARC, ARCN1, AREG, AREL1, ARF1, ARF3,
ARF4, ARF5, ARF6, ARFGAP1, ARFGAP2, ARFGAP3, ARFGEF1, ARFGEF2, ARFGEF3, ARFIP1, ARFIP2, ARFRP1, ARG1, ARG2, ARGFX, ARGLU1, ARHGAP1, ARHGAP10, ARHGAP11A, ARHGAP11B, ARHGAP12, ARHGAP15, ARHGAP17, ARHGAP18, ARHGAP19,
ARHGAP20, ARHGAP21, ARHGAP22, ARHGAP23, ARHGAP24, ARHGAP25, ARHGAP26, ARHGAP27, ARHGAP28, ARHGAP29, ARHGAP30, ARHGAP31, ARHGAP32, ARHGAP33, ARHGAP35, ARHGAP36, ARHGAP39, ARHGAP4, ARHGAP40, ARHGAP42, ARHGAP44, ARHGAP45, ARHGAP5, ARHGAP6, ARHGAP8,
ARHGAP9, ARHGDIA, ARHGDIB, ARHGDIG, ARHGEF1, ARHGEF10, ARHGEF10L, ARHGEF11, ARHGEF12, ARHGEF15, ARHGEF16, ARHGEF17, ARHGEF18, ARHGEF19, ARHGEF2, ARHGEF25, ARHGEF26, ARHGEF28, ARHGEF3, ARHGEF33, ARHGEF37, ARHGEF38, ARHGEF39, ARHGEF4, ARHGEF40,
ARHGEF5, ARHGEF6, ARHGEF7, ARHGEF9, ARID1A, ARID1B, ARID2, ARID3A, ARID3B, ARID4A, ARID4B, ARID5A, ARID5B, ARIH1, ARIH2, ARIH2OS, ARK2C, ARK2N, ARL1, ARL10, ARL11, ARL13A, ARL13B, ARL14, ARL14EP,
ARL14EPL, ARL15, ARL16, ARL17A, ARL2, ARL2-SNX15, ARL2BP, ARL3, ARL4A, ARL4C, ARL4D, ARL5A, ARL5B, ARL6, ARL6IP1, ARL6IP4, ARL6IP5, ARL6IP6, ARL8A, ARL8B, ARL9, ARLN, ARMC1, ARMC10, ARMC12,
ARMC2, ARMC3, ARMC5, ARMC6, ARMC7, ARMC8, ARMC9, ARMCX1, ARMCX2, ARMCX3, ARMCX4, ARMCX5, ARMCX6, ARMH1, ARMH2, ARMH3, ARMH4, ARMS2, ARNT, ARNT2, ARPC1A, ARPC1B, ARPC2, ARPC3, ARPC4,
ARPC4-TTLL3, ARPC5, ARPC5L, ARPIN, ARPIN-AP3S2, ARPP19, ARPP21, ARR3, ARRB1, ARRB2, ARRDC1, ARRDC2, ARRDC3, ARRDC4, ARRDC5, ARSA, ARSB, ARSD, ARSF, ARSG, ARSH, ARSI, ARSJ, ARSK, ARSL,
ART1, ART3, ART4, ART5, ARTN, ARV1, ARVCF, ARX, AS3MT, ASAH1, ASAH2, ASAH2B, ASAP1, ASAP2, ASAP3, ASB1, ASB10, ASB11, ASB13, ASB14, ASB15, ASB16, ASB18, ASB2, ASB3,
ASB4, ASB5, ASB6, ASB7, ASB8, ASB9, ASCC1, ASCC2, ASCC3, ASCL1, ASCL2, ASCL4, ASCL5, ASDURF, ASF1A, ASF1B, ASGR1, ASGR2, ASH1L, ASH2L, ASIC1, ASIC2, ASIC3, ASIC4, ASIC5,
ASIP, ASL, ASMT, ASMTL, ASNS, ASNSD1, ASPA, ASPDH, ASPG, ASPH, ASPHD1, ASPHD2, ASPM, ASPNAT, ASPSCR1, ASRGL1, ASS1, ASTE1, ASTL, ASTN1, ASTN2, ASXL1, ASXL2, ASXL3, ASZ1,
ATAD1, ATAD2, ATAD2B, ATAD3A, ATAD3B, ATAD3C, ATAD5, ATAT1, ATCAY, ATE1, ATF1, ATF2, ATF3, ATF4, ATF5, ATF6, ATF6B, ATF7, ATF7-NPFF, ATF7IP, ATF7IP2, ATG10, ATG101, ATG12, ATG13,
ATG14, ATG16L1, ATG16L2, ATG2A, ATG2B, ATG3, ATG4A, ATG4B, ATG4C, ATG4D, ATG5, ATG7, ATG9A, ATG9B, ATIC, ATL1, ATL2, ATL3, ATM, ATMIN, ATN1, ATOH1, ATOH7, ATOH8, ATOSA,
ATOSB, ATOX1, ATP10A, ATP10B, ATP10D, ATP11A, ATP11B, ATP11C, ATP12A, ATP13A1, ATP13A2, ATP13A3, ATP13A4, ATP13A5, ATP1A1, ATP1A2, ATP1A3, ATP1A4, ATP1B1, ATP1B2, ATP1B3, ATP1B4, ATP23, ATP2A1, ATP2A2,
ATP2A3, ATP2B1, ATP2B2, ATP2B4, ATP2C1, ATP2C2, ATP4A, ATP4B, ATP5F1A, ATP5F1B, ATP5F1C, ATP5F1D, ATP5F1E, ATP5F1EP2, ATP5IF1, ATP5MC1, ATP5MC2, ATP5MC3, ATP5ME, ATP5MF, ATP5MF-PTCD1, ATP5MG, ATP5MGL, ATP5MJ, ATP5MK,
ATP5PB, ATP5PD, ATP5PF, ATP5PO, ATP6AP1, ATP6AP1L, ATP6AP2, ATP6V0A1, ATP6V0A2, ATP6V0A4, ATP6V0B, ATP6V0C, ATP6V0D1, ATP6V0D2, ATP6V0E1, ATP6V0E2, ATP6V1A, ATP6V1B1, ATP6V1B2, ATP6V1C1, ATP6V1C2, ATP6V1D, ATP6V1E1, ATP6V1E2, ATP6V1F,
ATP6V1G1, ATP6V1G2, ATP6V1G2-DDX39B, ATP6V1G3, ATP6V1H, ATP7A, ATP7B, ATP8A1, ATP8A2, ATP8B1, ATP8B2, ATP8B3, ATP8B4, ATP9A, ATP9B, ATPAF1, ATPAF2, ATPSCKMT, ATR, ATRAID, ATRIP, ATRN, ATRNL1, ATRX, ATXN1,
ATXN10, ATXN1L, ATXN2, ATXN2L, ATXN3, ATXN7, ATXN7L1, ATXN7L2, ATXN7L3, ATXN7L3B, AUH, AUNIP, AUP1, AURKA, AURKAIP1, AURKB, AURKC, AUTS2, AVEN, AVIL, AVL9, AVP, AVPI1, AVPR1A, AVPR1B,
AVPR2, AWAT1, AXDND1, AXIN1, AXIN2, AXL, AZGP1, AZI2, AZIN1, AZIN2, AZU1, B2M, B3GALNT1, B3GALNT2, B3GALT2, B3GALT4, B3GALT5, B3GALT6, B3GAT1, B3GAT2, B3GAT3, B3GLCT, B3GNT2, B3GNT4, B3GNT5,
B3GNT6, B3GNT7, B3GNT8, B4GALNT1, B4GALNT2, B4GALNT3, B4GALNT4, B4GALT1, B4GALT2, B4GALT3, B4GALT4, B4GALT5, B4GALT6, B4GALT7, B4GAT1, B9D1, B9D2, BAALC, BABAM1, BABAM2, BACE1, BACE2, BACH1, BACH2, BAD,
BAG1, BAG2, BAG3, BAG4, BAG5, BAG6, BAHCC1, BAHD1, BAIAP2, BAIAP2L1, BAIAP2L2, BAIAP3, BAK1, BAMBI, BANF1, BANF2, BANK1, BANP, BAP1, BAP18, BARD1, BARHL1, BARHL2, BARX1, BARX2,
BASP1, BATF, BATF2, BATF3, BAX, BAZ1A, BAZ1B, BAZ2A, BAZ2B, BBC3, BBIP1, BBLN, BBOF1, BBOX1, BBS1, BBS10, BBS12, BBS2, BBS4, BBS5, BBS7, BBS9, BBX, BCAM, BCAN,
BCAP29, BCAP31, BCAR1, BCAR3, BCAS1, BCAS2, BCAS3, BCAS4, BCAT1, BCAT2, BCCIP, BCDIN3D, BCHE, BCKDHA, BCKDHB, BCKDK, BCL10, BCL11A, BCL11B, BCL2, BCL2A1, BCL2L1, BCL2L11, BCL2L12, BCL2L13,
BCL2L14, BCL2L15, BCL2L2, BCL3, BCL6, BCL6B, BCL7A, BCL7B, BCL7C, BCL9, BCL9L, BCLAF1, BCO1, BCO2, BCOR, BCORL1, BCR, BCS1L, BDH1, BDH2, BDKRB1, BDKRB2, BDNF, BDP1, BEAN1,
BECN1, BECN2, BEGAIN, BEND2, BEND3, BEND4, BEND5, BEND6, BEND7, BEST1, BEST2, BEST3, BET1, BET1L, BEX1, BEX2, BEX3, BEX4, BEX5, BFAR, BFSP1, BFSP2, BGLAP, BHLHA15, BHLHA9,
BHLHE22, BHLHE23, BHLHE40, BHLHE41, BHMT, BHMT2, BICC1, BICD1, BICD2, BICDL1, BICDL2, BICRA, BICRAL, BID, BIK, BIN1, BIN2, BIN3, BIRC2, BIRC3, BIRC5, BIRC6, BIRC7, BIRC8, BIVM,
BIVM-ERCC5, BKGD, BLACE, BLCAP, BLID, BLK, BLM, BLMH, BLNK, BLOC1S1, BLOC1S2, BLOC1S3, BLOC1S4, BLOC1S5, BLOC1S5-TXNDC5, BLOC1S6, BLTP1, BLTP2, BLTP3A, BLTP3B, BLVRA, BLVRB, BLZF1, BMAL1, BMAL2,
BMERB1, BMF, BMI1, BMP1, BMP10, BMP2, BMP2K, BMP3, BMP4, BMP5, BMP6, BMP7, BMP8B, BMPER, BMPR1A, BMPR1B, BMPR2, BMS1, BMX, BNC1, BNC2, BNIP1, BNIP2, BNIP3, BNIP3L,
BNIP5, BNIPL, BOC, BOD1, BOD1L1, BOK, BOLA1, BOLA2, BOLA3, BOLL, BOP1, BORA, BORCS5, BORCS6, BORCS7, BORCS7-ASMT, BORCS8, BPGM, BPHL, BPI, BPIFA1, BPIFA2, BPIFB1, BPIFB2, BPIFB3,
BPIFB4, BPIFB6, BPIFC, BPNT1, BPNT2, BPTF, BRAF, BRAP, BRAT1, BRCA1, BRCA2, BRCC3, BRD1, BRD10, BRD2, BRD3, BRD3OS, BRD4, BRD7, BRD8, BRD9, BRF1, BRF2, BRI3, BRI3BP,
BRICD5, BRINP1, BRINP2, BRINP3, BRIP1, BRIX1, BRK1, BRME1, BRMS1, BRMS1L, BROX, BRPF1, BRPF3, BRSK1, BRSK2, BRWD1, BRWD3, BSCL2, BSDC1, BSG, BSN, BSPRY, BST1, BST2, BSX,
BTAF1, BTBD1, BTBD10, BTBD16, BTBD18, BTBD19, BTBD2, BTBD3, BTBD6, BTBD7, BTBD8, BTBD9, BTC, BTD, BTF3, BTF3L4, BTG1, BTG2, BTG3, BTG4, BTK, BTLA, BTN1A1, BTN2A1, BTN2A2,
BTN3A1, BTN3A2, BTN3A3, BTNL8, BTNL9, BTRC, BUB1, BUB1B, BUB3, BUD13, BUD23, BUD31, BYSL, BZW1, BZW2, C10orf143, C10orf53, C10orf55, C10orf62, C10orf67, C10orf71, C10orf90, C11orf16, C11orf21, C11orf24,
C11orf40, C11orf42, C11orf52, C11orf65, C11orf68, C11orf71, C11orf86, C11orf91, C11orf96, C11orf97, C11orf98, C12orf42, C12orf43, C12orf56, C12orf57, C12orf60, C12orf76, C13orf42, C13orf46, C14orf119, C14orf132, C14orf180, C14orf39, C14orf93, C15orf40,
C15orf61, C15orf62, C16orf46, C16orf86, C16orf89, C16orf95, C16orf96, C17orf100, C17orf107, C17orf113, C17orf58, C17orf67, C17orf75, C18orf21, C18orf32, C18orf54, C18orf63, C19orf12, C19orf25, C19orf33, C19orf38, C19orf44, C19orf47, C19orf48P, C19orf53,
C19orf67, C19orf73, C19orf81, C19orf84, C19orf85, C1D, C1GALT1, C1GALT1C1, C1GALT1C1L, C1orf105, C1orf115, C1orf116, C1orf122, C1orf141, C1orf146, C1orf159, C1orf162, C1orf167, C1orf174, C1orf185, C1orf198, C1orf21, C1orf210, C1orf216, C1orf226,
C1orf232, C1orf35, C1orf50, C1orf52, C1orf53, C1orf54, C1orf56, C1orf74, C1orf87, C1orf94, C1QA, C1QB, C1QBP, C1QL1, C1QL2, C1QL3, C1QL4, C1QTNF1, C1QTNF12, C1QTNF2, C1QTNF3, C1QTNF5, C1QTNF6, C1QTNF7, C1QTNF8,
C1QTNF9, C1QTNF9B, C1R, C1RL, C1S, C2, C20orf141, C20orf144, C20orf173, C20orf203, C20orf204, C20orf96, C21orf58, C21orf91, C22orf15, C22orf23, C22orf31, C22orf39, C22orf46P, C2CD2, C2CD2L, C2CD3, C2CD4A, C2CD4B, C2CD4C,
C2CD5, C2orf15, C2orf42, C2orf68, C2orf69, C2orf72, C2orf76, C2orf78, C2orf80, C2orf81, C2orf92, C3, C3AR1, C3orf18, C3orf22, C3orf36, C3orf38, C3orf49, C3orf52, C3orf62, C3orf70, C3orf80, C3orf85, C3orf86P, C4BPA,
C4BPB, C4orf17, C4orf33, C4orf36, C4orf46, C4orf50, C4orf51, C4orf54, C5, C5AR1, C5AR2, C5orf15, C5orf22, C5orf24, C5orf34, C5orf46, C5orf47, C5orf52, C5orf58, C5orf63, C5orf67, C6, C6orf120, C6orf132, C6orf136,
C6orf141, C6orf15, C6orf163, C6orf47, C6orf52, C6orf58, C6orf62, C6orf89, C7, C7orf25, C7orf33, C7orf57, C8A, C8B, C8G, C8orf33, C8orf34, C8orf44, C8orf48, C8orf58, C8orf74, C8orf76, C8orf82, C8orf88, C9,
C9orf152, C9orf40, C9orf43, C9orf50, C9orf57, C9orf72, C9orf78, C9orf85, CA1, CA10, CA11, CA12, CA13, CA14, CA2, CA3, CA4, CA5A, CA5B, CA7, CA8, CA9, CAAP1, CAB39, CAB39L,
CABCOCO1, CABIN1, CABLES1, CABLES2, CABP1, CABP2, CABP4, CABP5, CABP7, CABYR, CACFD1, CACHD1, CACNA1A, CACNA1B, CACNA1C, CACNA1D, CACNA1E, CACNA1G, CACNA1H, CACNA1I, CACNA1S, CACNA2D1, CACNA2D2, CACNA2D3, CACNA2D4,
CACNB1, CACNB2, CACNB3, CACNB4, CACNG1, CACNG2, CACNG4, CACNG6, CACNG7, CACNG8, CACTIN, CACUL1, CACYBP, CAD, CADM1, CADM2, CADM3, CADM4, CADPS, CADPS2, CAGE1, CALB1, CALB2, CALCA, CALCB,
CALCOCO1, CALCOCO2, CALCR, CALCRL, CALD1, CALHM1, CALHM2, CALHM3, CALHM4, CALHM5, CALHM6, CALM1, CALM2, CALM3, CALML4, CALML5, CALML6, CALN1, CALR, CALR3, CALU, CALY, CAMK1, CAMK1D, CAMK1G,
CAMK2A, CAMK2B, CAMK2D, CAMK2G, CAMK2N1, CAMK2N2, CAMK4, CAMKK1, CAMKK2, CAMKMT, CAMKV, CAMLG, CAMP, CAMSAP1, CAMSAP2, CAMSAP3, CAMTA1, CAMTA2, CAND1, CAND2, CANT1, CANX, CAP1, CAP2, CAPG,
CAPN1, CAPN10, CAPN11, CAPN12, CAPN13, CAPN14, CAPN15, CAPN2, CAPN3, CAPN5, CAPN6, CAPN7, CAPN8, CAPN9, CAPNS1, CAPNS2, CAPRIN1, CAPRIN2, CAPS, CAPS2, CAPSL, CAPZA1, CAPZA2, CAPZB, CARD10,
CARD11, CARD14, CARD16, CARD17P, CARD19, CARD6, CARD8, CARD9, CARF, CARHSP1, CARINH, CARM1, CARMIL1, CARMIL2, CARMIL3, CARNMT1, CARNS1, CARS1, CARS2, CARTPT, CASC3, CASD1, CASK, CASKIN1, CASKIN2,
CASP1, CASP10, CASP12, CASP14, CASP2, CASP3, CASP4, CASP5, CASP6, CASP7, CASP8, CASP9, CASR, CASS4, CAST, CASTOR1, CASTOR2, CASTOR3P, CASZ1, CAT, CATIP, CATSPER1, CATSPER2, CATSPER3, CATSPER4,
CATSPERB, CATSPERD, CATSPERE, CATSPERG, CATSPERH, CATSPERQ, CATSPERT, CATSPERZ, CAV1, CAV2, CAVIN1, CAVIN2, CAVIN3, CAVIN4, CBARP, CBFA2T2, CBFA2T3, CBFB, CBL, CBLB, CBLIF, CBLL1, CBLN1, CBLN2, CBLN3,
CBR1, CBR3, CBR4, CBX1, CBX2, CBX3, CBX4, CBX5, CBX6, CBX7, CBX8, CBY1, CC2D1A, CC2D1B, CC2D2A, CC2D2B, CCAR1, CCAR2, CCBE1, CCDC102A, CCDC102B, CCDC106, CCDC107, CCDC110, CCDC112,
CCDC116, CCDC117, CCDC12, CCDC120, CCDC121, CCDC122, CCDC124, CCDC125, CCDC126, CCDC127, CCDC13, CCDC134, CCDC136, CCDC137, CCDC138, CCDC14, CCDC141, CCDC142, CCDC144NL, CCDC146, CCDC148, CCDC149, CCDC15, CCDC150, CCDC152,
CCDC154, CCDC157, CCDC158, CCDC159, CCDC160, CCDC163, CCDC166, CCDC167, CCDC169, CCDC17, CCDC170, CCDC171, CCDC172, CCDC174, CCDC175, CCDC177, CCDC178, CCDC179, CCDC18, CCDC180, CCDC181, CCDC182, CCDC183, CCDC184, CCDC185,
CCDC186, CCDC187, CCDC188, CCDC190, CCDC191, CCDC192, CCDC194, CCDC195, CCDC196, CCDC198, CCDC200, CCDC22, CCDC24, CCDC25, CCDC27, CCDC28A, CCDC28A-AS1, CCDC28B, CCDC3, CCDC30, CCDC32, CCDC33, CCDC34, CCDC38, CCDC39,
CCDC40, CCDC42, CCDC43, CCDC47, CCDC50, CCDC51, CCDC57, CCDC59, CCDC6, CCDC60, CCDC61, CCDC62, CCDC63, CCDC66, CCDC68, CCDC69, CCDC7, CCDC71, CCDC71L, CCDC74A, CCDC74B, CCDC77, CCDC78, CCDC80, CCDC81,
CCDC82, CCDC83, CCDC85A, CCDC85B, CCDC85C, CCDC86, CCDC87, CCDC88A, CCDC88B, CCDC88C, CCDC89, CCDC9, CCDC90B, CCDC91, CCDC92, CCDC93, CCDC97, CCDC9B, CCER1, CCER2, CCHCR1, CCK, CCKAR, CCKBR, CCL1,
CCL13, CCL15, CCL15-CCL14, CCL16, CCL17, CCL19, CCL2, CCL20, CCL22, CCL23, CCL26, CCL27, CCL28, CCL3, CCM2, CCM2L, CCN1, CCN2, CCN3, CCN4, CCN5, CCN6, CCNA1, CCNA2, CCNB1,
CCNB1IP1, CCNB2, CCNB3, CCNC, CCND1, CCND2, CCND3, CCNDBP1, CCNE1, CCNE2, CCNF, CCNG1, CCNG2, CCNH, CCNI, CCNI2, CCNJ, CCNJL, CCNK, CCNL1, CCNL2, CCNO, CCNP, CCNQ, CCNT1,
CCNT2, CCNY, CCNYL1, CCP110, CCPG1, CCR1, CCR10, CCR2, CCR3, CCR4, CCR6, CCR7, CCR8, CCR9, CCRL2, CCS, CCSAP, CCSER1, CCSER2, CCT2, CCT3, CCT4, CCT5, CCT6A, CCT6B,
CCT7, CCT8, CCT8L2, CCZ1, CCZ1B, CD109, CD14, CD151, CD163, CD163L1, CD164, CD177, CD19, CD1A, CD1B, CD1D, CD2, CD200, CD200R1, CD200R1L, CD209, CD22, CD226, CD24, CD244,
CD247, CD248, CD274, CD276, CD28, CD2AP, CD2BP2, CD300A, CD300C, CD300E, CD300LB, CD300LF, CD300LG, CD302, CD320, CD33, CD34, CD36, CD37, CD3D, CD3E, CD3G, CD4, CD40, CD44,
CD46, CD47, CD5, CD52, CD53, CD55, CD58, CD59, CD5L, CD6, CD63, CD68, CD69, CD7, CD70, CD72, CD74, CD79A, CD79B, CD80, CD81, CD82, CD83, CD86, CD8A,
CD8B, CD8B2, CD9, CD93, CD96, CD99, CD99L2, CDA, CDADC1, CDAN1, CDC123, CDC14A, CDC14B, CDC16, CDC20, CDC20B, CDC23, CDC25A, CDC25B, CDC25C, CDC26, CDC27, CDC34, CDC37, CDC37L1,
CDC40, CDC42, CDC42BPA, CDC42BPB, CDC42BPG, CDC42EP1, CDC42EP2, CDC42EP3, CDC42EP4, CDC42EP5, CDC42SE1, CDC42SE2, CDC45, CDC50A, CDC50B, CDC5L, CDC6, CDC7, CDC73, CDCA2, CDCA3, CDCA4, CDCA5, CDCA7, CDCA7L,
CDCA8, CDCP1, CDCP2, CDH1, CDH10, CDH11, CDH12, CDH13, CDH15, CDH16, CDH17, CDH18, CDH2, CDH20, CDH22, CDH23, CDH24, CDH26, CDH3, CDH4, CDH5, CDH6, CDH7, CDH8, CDH9,
CDHR1, CDHR2, CDHR3, CDHR4, CDHR5, CDIN1, CDIP1, CDIPT, CDK1, CDK10, CDK11A, CDK11B, CDK12, CDK13, CDK14, CDK15, CDK16, CDK17, CDK18, CDK19, CDK2, CDK20, CDK2AP1, CDK2AP2, CDK3,
CDK4, CDK5, CDK5R1, CDK5R2, CDK5RAP1, CDK5RAP2, CDK5RAP3, CDK6, CDK7, CDK8, CDK9, CDKAL1, CDKL1, CDKL2, CDKL3, CDKL4, CDKL5, CDKN1A, CDKN1B, CDKN1C, CDKN2A, CDKN2AIP, CDKN2B, CDKN2C, CDKN2D,
CDKN3, CDNF, CDO1, CDON, CDPF1, CDR2, CDR2L, CDRT15L2, CDRT4, CDS1, CDS2, CDT1, CDV3, CDX2, CDYL, CDYL2, CEACAM1, CEACAM16, CEACAM18, CEACAM19, CEACAM21, CEACAM3, CEACAM4, CEACAM5, CEACAM6,
CEACAM7, CEBPA, CEBPB, CEBPD, CEBPE, CEBPG, CEBPZ, CEBPZOS, CECR2, CEL, CELA2A, CELA3A, CELA3B, CELF1, CELF2, CELF3, CELF4, CELF5, CELF6, CELSR1, CELSR2, CELSR3, CEMIP, CEMIP2, CEMP1,
CENATAC, CEND1, CENPA, CENPB, CENPBD1P, CENPC, CENPE, CENPF, CENPH, CENPI, CENPK, CENPL, CENPM, CENPN, CENPO, CENPP, CENPQ, CENPS, CENPS-CORT, CENPT, CENPU, CENPV, CENPW, CENPX, CEP104,
CEP112, CEP120, CEP126, CEP128, CEP131, CEP135, CEP15, CEP152, CEP162, CEP164, CEP170, CEP170B, CEP19, CEP192, CEP20, CEP250, CEP290, CEP295, CEP295NL, CEP350, CEP41, CEP43, CEP44, CEP55, CEP57,
CEP57L1, CEP63, CEP68, CEP70, CEP72, CEP76, CEP78, CEP83, CEP85, CEP85L, CEP89, CEP95, CEP97, CEPT1, CER1, CERCAM, CERK, CERKL, CERS1, CERS2, CERS3, CERS4, CERS5, CERS6, CERT1,
CES1, CES2, CES3, CES4A, CES5A, CETN1, CETN2, CETN3, CETP, CFAP100, CFAP107, CFAP119, CFAP126, CFAP141, CFAP144, CFAP157, CFAP161, CFAP184, CFAP20, CFAP206, CFAP20DC, CFAP210, CFAP221, CFAP251, CFAP263,
CFAP276, CFAP298, CFAP298-TCP10L, CFAP299, CFAP300, CFAP36, CFAP410, CFAP418, CFAP43, CFAP44, CFAP45, CFAP46, CFAP47, CFAP52, CFAP53, CFAP54, CFAP57, CFAP58, CFAP61, CFAP65, CFAP68, CFAP69, CFAP70, CFAP73, CFAP74,
CFAP77, CFAP90, CFAP91, CFAP92, CFAP95, CFAP96, CFAP97, CFAP97D1, CFAP97D2, CFAP99, CFB, CFD, CFDP1, CFH, CFHR3, CFHR4, CFHR5, CFI, CFL1, CFL2, CFLAR, CFP, CFTR, CGA, CGAS,
CGB1, CGB2, CGB3, CGB7, CGGBP1, CGN, CGNL1, CGREF1, CGRRF1, CH25H, CHAC1, CHAC2, CHAD, CHADL, CHAF1A, CHAF1B, CHAMP1, CHAT, CHCHD1, CHCHD10, CHCHD2, CHCHD3, CHCHD4, CHCHD5, CHCHD6,
CHCHD7, CHCT1, CHD1, CHD1L, CHD2, CHD3, CHD4, CHD5, CHD6, CHD7, CHD8, CHD9, CHDH, CHEK1, CHEK2, CHERP, CHFR, CHGA, CHGB, CHI3L1, CHI3L2, CHIC1, CHIC2, CHID1, CHIT1,
CHKA, CHKB, CHKB-CPT1B, CHL1, CHLSN, CHM, CHML, CHMP1A, CHMP1B, CHMP2A, CHMP2B, CHMP3, CHMP4A, CHMP4B, CHMP4C, CHMP5, CHMP6, CHMP7, CHN1, CHN2, CHODL, CHORDC1, CHP1, CHP2, CHPF,
CHPF2, CHPT1, CHRAC1, CHRD, CHRDL1, CHRDL2, CHRM1, CHRM2, CHRM3, CHRM4, CHRM5, CHRNA1, CHRNA10, CHRNA2, CHRNA3, CHRNA4, CHRNA5, CHRNA6, CHRNA7, CHRNA9, CHRNB1, CHRNB2, CHRNB4, CHRND, CHRNE,
CHRNG, CHST1, CHST10, CHST11, CHST12, CHST13, CHST14, CHST15, CHST2, CHST3, CHST4, CHST5, CHST6, CHST7, CHST8, CHST9, CHSY1, CHSY3, CHTF18, CHTF8, CHTOP, CHUK, CHURC1, CHURC1-FNTB, CIAO1,
CIAO2A, CIAO2B, CIAO3, CIAPIN1, CIART, CIB1, CIB2, CIB4, CIBAR1, CIBAR2, CIC, CIDEA, CIDEB, CIDEC, CIITA, CILK1, CILP, CILP2, CIMAP1A, CIMAP1B, CIMAP1C, CIMAP1D, CIMAP2, CIMAP3, CIMIP1,
CIMIP2A, CIMIP2B, CIMIP2C, CIMIP5, CIMIP6, CIMIP7, CINP, CIP2A, CIPC, CIRBP, CIROP, CIROZ, CIRSR, CISD1, CISD2, CISD3, CISH, CIT, CITED1, CITED2, CITED4, CIZ1, CKAP2, CKAP2L, CKAP4,
CKAP5, CKB, CKLF, CKLF-CMTM1, CKM, CKMT2, CKS1B, CKS2, CLASP1, CLASP2, CLASRP, CLBA1, CLCA1, CLCA2, CLCA4, CLCC1, CLCF1, CLCN1, CLCN2, CLCN3, CLCN4, CLCN5, CLCN6, CLCN7, CLCNKA,
CLCNKB, CLDN1, CLDN10, CLDN11, CLDN12, CLDN14, CLDN15, CLDN16, CLDN18, CLDN19, CLDN2, CLDN20, CLDN22, CLDN23, CLDN24, CLDN25, CLDN3, CLDN4, CLDN5, CLDN6, CLDN7, CLDN8, CLDN9, CLDND1, CLDND2,
CLEC12A, CLEC12B, CLEC14A, CLEC16A, CLEC19A, CLEC1A, CLEC1B, CLEC20A, CLEC2A, CLEC2B, CLEC2D, CLEC2L, CLEC3B, CLEC4A, CLEC4C, CLEC4E, CLEC4M, CLEC5A, CLEC6A, CLEC7A, CLEC9A, CLECL1, CLGN, CLHC1, CLIC1,
CLIC3, CLIC4, CLIC5, CLIC6, CLINT1, CLIP1, CLIP2, CLIP3, CLIP4, CLK1, CLK2, CLK3, CLK4, CLMB, CLMN, CLMP, CLN3, CLN5, CLN6, CLN8, CLNK, CLNS1A, CLOCK, CLP1, CLPB,
CLPP, CLPS, CLPSL1, CLPSL2, CLPTM1, CLPTM1L, CLPX, CLRN2, CLRN3, CLSPN, CLSTN1, CLSTN2, CLSTN3, CLTA, CLTB, CLTC, CLTCL1, CLTRN, CLU, CLUH, CLUL1, CLVS1, CLVS2, CLXN, CLYBL,
CMAS, CMBL, CMC1, CMC2, CMC4, CMIP, CMKLR1, CMKLR2, CMPK1, CMPK2, CMSS1, CMTM1, CMTM2, CMTM3, CMTM4, CMTM5, CMTM6, CMTM7, CMTM8, CMTR1, CMTR2, CMYA5, CNBD1, CNBD2, CNBP,
CNDP1, CNDP2, CNEP1R1, CNFN, CNGA1, CNGA3, CNGA4, CNGB1, CNGB3, CNIH1, CNIH2, CNIH3, CNIH4, CNKSR1, CNKSR2, CNKSR3, CNMD, CNN1, CNN2, CNN3, CNNM1, CNNM2, CNNM3, CNNM4, CNOT1,
CNOT10, CNOT11, CNOT12, CNOT2, CNOT3, CNOT4, CNOT6, CNOT6L, CNOT7, CNOT8, CNOT9, CNP, CNPPD1, CNPY1, CNPY2, CNPY3, CNPY4, CNR1, CNR2, CNRIP1, CNST, CNTD1, CNTF, CNTFR, CNTLN,
CNTN1, CNTN2, CNTN3, CNTN4, CNTN5, CNTN6, CNTNAP1, CNTNAP2, CNTNAP3B, CNTNAP3C, CNTNAP4, CNTNAP5, CNTRL, CNTROB, COA1, COA3, COA4, COA5, COA6, COA7, COA8, COASY, COBL, COBLL1, COCH,
COG1, COG2, COG3, COG4, COG5, COG6, COG7, COG8, COIL, COL10A1, COL11A1, COL11A2, COL12A1, COL13A1, COL14A1, COL15A1, COL16A1, COL17A1, COL18A1, COL19A1, COL1A1, COL1A2, COL20A1, COL21A1, COL22A1,
COL23A1, COL24A1, COL25A1, COL26A1, COL27A1, COL28A1, COL2A1, COL3A1, COL4A1, COL4A2, COL4A3, COL4A4, COL4A5, COL4A6, COL5A1, COL5A2, COL5A3, COL6A1, COL6A2, COL6A3, COL6A5, COL7A1, COL8A1, COL8A2, COL9A1,
COL9A2, COL9A3, COLEC10, COLEC11, COLEC12, COLGALT1, COLGALT2, COLQ, COMMD1, COMMD10, COMMD2, COMMD3, COMMD3-BMI1, COMMD4, COMMD5, COMMD6, COMMD7, COMMD8, COMMD9, COMP, COMT, COMTD1, COP1, COPA, COPB1,
COPB2, COPE, COPG1, COPG2, COPRS, COPS2, COPS3, COPS4, COPS5, COPS6, COPS7A, COPS7B, COPS8, COPS9, COPZ1, COPZ2, COQ10A, COQ10B, COQ2, COQ3, COQ4, COQ5, COQ6, COQ7, COQ8A,
COQ8B, COQ9, CORIN, CORO1A, CORO1B, CORO1C, CORO2A, CORO2B, CORO6, CORO7, CORO7-PAM16, CORT, COTL1, COX10, COX11, COX14, COX15, COX16, COX17, COX18, COX19, COX20, COX4I1, COX4I2, COX5A,
COX5B, COX6A1, COX6A2, COX6B1, COX6B2, COX6C, COX7A1, COX7A2, COX7A2L, COX7B, COX7B2, COX7C, COX8A, COX8C, COXFA4, COXFA4L2, COXFA4L3, CP, CPA1, CPA2, CPA3, CPA4, CPA5, CPA6, CPAMD8,
CPAP, CPB1, CPB2, CPD, CPE, CPEB1, CPEB2, CPEB3, CPEB4, CPED1, CPHXL, CPLANE1, CPLANE2, CPLX1, CPLX2, CPLX4, CPM, CPN1, CPN2, CPNE1, CPNE2, CPNE3, CPNE4, CPNE5, CPNE6,
CPNE7, CPNE8, CPNE9, CPOX, CPPED1, CPQ, CPS1, CPSF1, CPSF2, CPSF3, CPSF4, CPSF4L, CPSF6, CPSF7, CPT1A, CPT1B, CPT1C, CPT2, CPTP, CPVL, CPXCR1, CPXM1, CR1, CR1L, CR2,
CRABP1, CRABP2, CRACD, CRACDL, CRACR2A, CRACR2B, CRADD, CRAMP1, CRAT, CRB1, CRB2, CRB3, CRBN, CRCP, CRCT1, CREB1, CREB3, CREB3L1, CREB3L2, CREB3L3, CREB3L4, CREB5, CREBBP, CREBL2, CREBRF,
CREBZF, CREG1, CREG2, CRELD1, CRELD2, CREM, CRHBP, CRHR1, CRHR2, CRIM1, CRIP1, CRIP2, CRIP3, CRIPAK, CRIPT, CRIPTO, CRISP1, CRISP2, CRISP3, CRISPLD1, CRISPLD2, CRK, CRKL, CRLF1, CRLF3,
CRLS1, CRMP1, CRNKL1, CROCC, CROCC2, CROT, CRPPA, CRTAC1, CRTAM, CRTAP, CRTC1, CRTC2, CRTC3, CRX, CRY1, CRY2, CRYAB, CRYBA1, CRYBA2, CRYBB1, CRYBB2, CRYBG1, CRYBG2, CRYBG3, CRYGA,
CRYGC, CRYGD, CRYGN, CRYGS, CRYL1, CRYM, CRYZ, CRYZL1, CS, CSAD, CSDC2, CSDE1, CSE1L, CSF1, CSF1R, CSF2, CSF2RA, CSF2RB, CSF3, CSF3R, CSGALNACT1, CSGALNACT2, CSH2, CSHL1, CSK,
CSKMT, CSMD1, CSMD2, CSMD3, CSN1S1, CSNK1A1, CSNK1D, CSNK1E, CSNK1G1, CSNK1G2, CSNK1G3, CSNK2A1, CSNK2A2, CSNK2A3, CSNK2B, CSPG4, CSPG5, CSPP1, CSRNP1, CSRNP2, CSRNP3, CSRP1, CSRP2, CSRP3, CST1,
CST11, CST2, CST3, CST4, CST5, CST6, CST8, CST9, CST9L, CSTA, CSTB, CSTF1, CSTF2, CSTF2T, CSTF3, CSTPP1, CT62, CT83, CTBP1, CTBP2, CTBS, CTC1, CTCF, CTCFL, CTDNEP1,
CTDP1, CTDSP1, CTDSP2, CTDSPL, CTDSPL2, CTF1, CTH, CTHRC1, CTIF, CTNNA1, CTNNA2, CTNNA3, CTNNAL1, CTNNB1, CTNNBIP1, CTNNBL1, CTNND1, CTNND2, CTNS, CTPS1, CTPS2, CTR9, CTRB1, CTRB2, CTRC
